Organism: Homo sapiens
Source: Enrichr library lncHUB lncRNA Co-Expression
Set type: genes whose expression correlates most with the named gene across public RNA-seq samples
Resource: https://amp.pharm.mssm.edu/lnchub/

Genes (100):
DPPA2, VSIG10, SLC7A3, FRAT2, ERVW-1, NLRP2, WNT8A, UTF1, ZNF534, DCAF4, HYAL4, DPPA4, ZFP42, HELLS, MAGEB2, USP28, NR6A1, TET1, TPTE, SALL4, C19orf85, ANHX, VENTX, BEND3, POU5F1B,
RBMXL2, IGF2BP1, ZNF716, TRIML2, CECR2, HDGFL1, PIM2, LUZP4, NODAL, HIC2, AEN, KLHL18, TRIM71, L1TD1, BEND4, RNF17, NANOS3, DCAF4L2, KHDC3L, MYBL2, TBPL2, NANOG, CEBPZ, LIN28A, ZNF492,
ZNF676, MSH2, VRTN, MRS2, RAB15, ZSCAN10, SLC2A14, NSMAF, PHC1, HOXB1, UBAP2, ZNF578, WDR55, POU5F1, TRIM60, KLRG2, ZBTB39, ZNF560, ZNF723, TEAD4, NLRP9, PRDM14, TLE7, HUS1, CLEC4D,
NANOGP8, ARID3B, DDX4, ZNF729, DND1, NLRP7, ZNF98, TCP1, MKRN1, CDC25A, LIN28B, ERCC6L, DDX43, DPPA5, SPSB2, WDHD1, DPPA3, ZYG11A, ZSCAN2, RPL10L, ZNF99, OOEP, PRR23A, ZNF728, GDF3

Gene set: LINC02531
